Organism: Homo sapiens
Source: Probes & Drugs

Targets (5):
- OPRD1 (opioid receptor delta 1): biochemical pActivity 8.96
- OPRK1 (opioid receptor kappa 1): biochemical pActivity 10.0; cellular pActivity 10.15
- OPRL1 (opioid related nociceptin receptor 1): biochemical pActivity 6.0
- OPRM1 (opioid receptor mu 1): biochemical pActivity 8.89; cellular pActivity 9.8
- SIGMAR1 (sigma receptor chaperone 1): biochemical pActivity 6.78

Compound: Cyclazocine
